Organism: Homo sapiens
Source: DisGeNET, all sources
Class: Disease or Syndrome

Score 0.3 or more (69):
- CCL2 (C-C motif chemokine ligand 2)
- CD40LG (CD40 ligand)
- ESR1 (estrogen receptor 1)
- ABCG8 (ATP binding cassette subfamily G member 8)
- ABCG5 (ATP binding cassette subfamily G member 5)
- ABO (ABO, alpha 1-3-N-acetylgalactosaminyltransferase and alpha 1-3-galactosyltransferase)
- APOA1 (apolipoprotein A1)
- APOC3 (apolipoprotein C3)
- CRP (C-reactive protein)
- ACE (angiotensin I converting enzyme)
- HMOX1 (heme oxygenase 1)
- LDLR (low density lipoprotein receptor)
- LPA (lipoprotein(a))
- LTA (lymphotoxin alpha)
- MMP3 (matrix metallopeptidase 3)
- NOS3 (nitric oxide synthase 3)
- PON1 (paraoxonase 1)
- PTGS2 (prostaglandin-endoperoxide synthase 2)
- SORT1 (sortilin 1)
- CXCL12 (C-X-C motif chemokine ligand 12)
- TLR4 (toll like receptor 4)
- VEGFA (vascular endothelial growth factor A)
- KL (klotho)
- GDF15 (growth differentiation factor 15)
- ANGPTL4 (angiopoietin like 4)
- APOA5 (apolipoprotein A5)
- PHACTR1 (phosphatase and actin regulator 1)
- PCSK9 (proprotein convertase subtilisin/kexin type 9)
- MIR146A (microRNA 146a)
- ADAMTS7 (ADAM metallopeptidase with thrombospondin type 1 motif 7)
- TCF21 (transcription factor 21)
- IRS1 (insulin receptor substrate 1)
- PLPP3 (phospholipid phosphatase 3)
- CDKN2B (cyclin dependent kinase inhibitor 2B)
- EPO (erythropoietin)
- PECAM1 (platelet and endothelial cell adhesion molecule 1)
- TRIB1 (tribbles pseudokinase 1)
- GNB3 (G protein subunit beta 3)
- PAPPA (pappalysin 1)
- JCAD (junctional cadherin 5 associated)
- ADTRP (androgen dependent TFPI regulating protein)
- GUCY1A1 (guanylate cyclase 1 soluble subunit alpha 1)
- LIPA (lipase A, lysosomal acid type)
- SH2B3 (SH2B adaptor protein 3)
- DDAH2 (DDAH family member 2, ADMA-independent)
- ZC3HC1 (zinc finger C3HC-type containing 1)
- MIA3 (MIA SH3 domain ER export factor 3)
- ESR2 (estrogen receptor 2)
- PDGFD (platelet derived growth factor D)
- MIR146B (microRNA 146b)
- NAT2 (N-acetyltransferase 2)
- ATP2B1 (ATPase plasma membrane Ca2+ transporting 1)
- LOX (lysyl oxidase)
- NPPB (natriuretic peptide B)
- TERT (telomerase reverse transcriptase)
- TRAF6 (TNF receptor associated factor 6)
- ANKS1A (ankyrin repeat and sterile alpha motif domain containing 1A)
- LMOD1 (leiomodin 1)
- WDR12 (WD repeat domain 12)
- HHIPL1 (HHIP like 1)
- APCS (amyloid P component, serum)
- APOE (apolipoprotein E)
- EDN1 (endothelin 1)
- IRAK1 (interleukin 1 receptor associated kinase 1)
- MMP9 (matrix metallopeptidase 9)
- PROCR (protein C receptor)
- MRAS (muscle RAS oncogene homolog)
- MRPS6 (mitochondrial ribosomal protein S6)
- HECTD4 (HECT domain E3 ubiquitin protein ligase 4)

Score 0.1 to 0.3 (91):
- CCR5 (C-C motif chemokine receptor 5)
- ABCA1 (ATP binding cassette subfamily A member 1)
- APOB (apolipoprotein B)
- KCNJ8 (potassium inwardly rectifying channel subfamily J member 8)
- PPARG (peroxisome proliferator activated receptor gamma)
- ABCC9 (ATP binding cassette subfamily C member 9)
- FBN1 (fibrillin 1)
- ACTA2 (actin alpha 2, smooth muscle)
- CYP7A1 (cytochrome P450 family 7 subfamily A member 1)
- LMNA (lamin A/C)
- SMAD3 (SMAD family member 3)
- TGFBR2 (transforming growth factor beta receptor 2)
- AGER (advanced glycosylation end-product specific receptor)
- AGT (angiotensinogen)
- AGTR1 (angiotensin II receptor type 1)
- ALB (albumin)
- ALDH2 (aldehyde dehydrogenase 2 family member)
- CAD (carbamoyl-phosphate synthetase 2, aspartate transcarbamylase, and dihydroorotase)
- CD14 (CD14 molecule)
- CD36 (CD36 molecule (CD36 blood group))
- CETP (cholesteryl ester transfer protein)
- CX3CR1 (C-X3-C motif chemokine receptor 1)
- CYBA (cytochrome b-245 alpha chain)
- CYP1A1 (cytochrome P450 family 1 subfamily A member 1)
- CYP2C19 (cytochrome P450 family 2 subfamily C member 19)
- ELN (elastin)
- F2 (coagulation factor II, thrombin)
- FGB (fibrinogen beta chain)
- FOXE3 (forkhead box E3)
- GSTM1 (glutathione S-transferase mu 1)
- GSTT1 (glutathione S-transferase theta 1)
- HFE (homeostatic iron regulator)
- HIF1A (hypoxia inducible factor 1 subunit alpha)
- HMGB1 (high mobility group box 1)
- HP (haptoglobin)
- ICAM1 (intercellular adhesion molecule 1)
- IL1B (interleukin 1 beta)
- IL1RN (interleukin 1 receptor antagonist)
- IL6 (interleukin 6)
- IL10 (interleukin 10)
- IL17A (interleukin 17A)
- IL18 (interleukin 18)
- KCNJ5 (potassium inwardly rectifying channel subfamily J member 5)
- LEP (leptin)
- LIPC (lipase C, hepatic type)
- LPL (lipoprotein lipase)
- MAT2A (methionine adenosyltransferase 2A)
- MEF2A (myocyte enhancer factor 2A)
- MPI (mannose phosphate isomerase)
- MPO (myeloperoxidase)
- MTHFR (methylenetetrahydrofolate reductase)
- MYH11 (myosin heavy chain 11)
- MYLK (myosin light chain kinase)
- OLR1 (oxidized low density lipoprotein receptor 1)
- TNFRSF11B (TNF receptor superfamily member 11b)
- SERPINE1 (serpin family E member 1)
- SERPINA5 (serpin family A member 5)
- PCYT1A (phosphate cytidylyltransferase 1A, choline)
- PIK3CA (phosphatidylinositol-4,5-bisphosphate 3-kinase catalytic subunit alpha)
- PIK3CB (phosphatidylinositol-4,5-bisphosphate 3-kinase catalytic subunit beta)
- PIK3CD (phosphatidylinositol-4,5-bisphosphate 3-kinase catalytic subunit delta)
- PIK3CG (phosphatidylinositol-4,5-bisphosphate 3-kinase catalytic subunit gamma)
- PLA2G1B (phospholipase A2 group IB)
- PLA2G2A (phospholipase A2 group IIA)
- PLG (plasminogen)
- PRKG1 (protein kinase cGMP-dependent 1)
- MOK (MOK protein kinase)
- REN (renin)
- SELE (selectin E)
- SMPD1 (sphingomyelin phosphodiesterase 1)
- TGFB1 (transforming growth factor beta 1)
- TGFB2 (transforming growth factor beta 2)
- TGFB3 (transforming growth factor beta 3)
- TGFBR1 (transforming growth factor beta receptor 1)
- THBD (thrombomodulin)
- TNF (tumor necrosis factor)
- TNNI3 (troponin I3, cardiac type)
- VDR (vitamin D receptor)
- VWF (von Willebrand factor)
- PLA2G7 (phospholipase A2 group VII)
- MFAP5 (microfibril associated protein 5)
- PLA2G6 (phospholipase A2 group VI)
- ADIPOQ (adiponectin, C1Q and collagen domain containing)
- LIPG (lipase G, endothelial type)
- ANGPTL3 (angiopoietin like 3)
- CHDH (choline dehydrogenase)
- RETN (resistin)
- P2RY12 (purinergic receptor P2Y12)
- NLRP3 (NLR family pyrin domain containing 3)
- MIR21 (microRNA 21)
- CDKN2B-AS1 (CDKN2B and CDKN2A antisense cis and trans regulatory RNA 1)

Score below 0.1, mostly text-mined (1121):
ALOX5AP, CYP2J2, DECR1, IFNG, IGF1, CXCL8, ITGB3, MMP1, NFKB1, CCL5, SELP, KIF6, CCR2, APLNR, F7, GLP1R, CFH, MMP2, PON2, PPARA, SIRT1, MIR126, MIR155, ALOX5, ABCC6,
BDNF, CST3, F5, FABP4, GJA4, IL6R, KDR, TP53, USF1, MMRN1, APOM, CXCL16, ACE2, OR10A4, ALOX15, ATM, BCHE, BCL2, SCARB1, CDKN2A, DPP4, FABP3, FCGR3A, GABPA, GPX1,
NR3C1, HGF, HMGCR, IL1A, ITGA2B, MT-CO2, NFE2L2, NPY, S100A12, SLC5A2, TCF7L2, TNFRSF1B, HPGDS, CERNA3, MTCO2P12, ADRB2, ANGPT2, VPS51, CHI3L1, EGR1, F3, GC, GJA1, TNC, JAK2,
LCN2, LEPR, LGALS2, MUSK, ABCB1, PPARD, PPIA, PSMA6, PTX3, RAPSN, RBP4, SLC22A3, SPP1, HNF1A, TFPI, XRCC1, YWHAZ, SCG2, APLN, PER2, PPARGC1A, SIRT3, NPC1L1, FLAD1, LPAL2,
PLB1, C1QTNF9, MIR17, MIR499A, C20orf181, ADRA2B, ADRB3, AHSG, AMPD1, ANGPT1, APOA2, APOA4, AR, BGLAP, CAT, CD40, COX8A, CYP2B6, CYP2C8, CYP2C9, CYP11B2, CYP19A1, EGF, F2R, FABP2,
FCGR3B, FLNA, FN1, FSHMD1A, GATA2, GSK3B, GSTM2, HSPD1, IL16, LGALS3, FADS1, LRP6, MGP, PTEN, RARRES2, SELPLG, SHBG, SOD2, TCP1, TLR2, TMSB4X, TNFRSF1A, TNFSF4, UCP2, CXCR4,
BRAP, PLA2G10, HDAC9, NR1H3, NAMPT, TXNIP, HPSE, SMUG1, POU2F3, FGF21, FOXP3, ADIPOR1, UGT1A1, VKORC1, FSD1, EHMT1, FSD1L, COPD, ENHO, MALAT1, MIR223, ACTB, ADA, ADD1, ADRB1,
GRK2, AKT1, AKR1B1, APRT, AVP, BMP2, CA2, SLC25A20, CNR1, COL4A2, CPB2, CPE, CTSS, CYP2D6, CYP3A4, CYP4A11, CYP17A1, CELSR2, EGFR, EPHX2, F10, FCGR2A, FGF2, GCG, GP1BA,
HLA-DRB1, HSD11B1, HSPA1A, HSPA5, HSPB1, HSPB2, CCN1, IL2, KLK1, KNG1, LCAT, MBL2, MFAP1, MIF, MTTP, NOS2, OGG1, P2RY1, SERPINF1, PLTP, PON3, PPBP, PRKAA1, PTGS1, ROS1,
S100A9, SCD, SELL, SFRP4, SREBF1, SREBF2, STAT3, TXN, VEGFC, PROM1, ZPR1, HSPB3, KALRN, F2RL3, FADS2, NOS1AP, UTS2, KIF2C, ANGPTL2, PLA2G15, IL37, C5AR2, SETD2, MLXIPL, RNLS,
ACSS2, JPH3, WNK1, FTO, ACCS, PSRC1, IL33, BTBD8, NANOS3, MIR142, MIR149, MIR206, MIR423, ZGLP1, KIF28P, ACR, ADH1C, ADM, AHR, AMFR, ANPEP, ANXA1, ANXA2, ANXA5, APOC1,
FAS, AREG, ARSA, ASGR1, ZFHX3, BAX, BHMT, BRCA1, C3, CASP1, CASP3, CASQ2, CBS, CD28, CD59, CD68, CES1, COL4A1, COMT, MAPK14, CSF3, CTNNB1, CTSB, CYBB, CYP3A5,
DBP, NQO1, ECE1, EDNRB, EGR3, EPAS1, EPRS1, ERCC2, F13A1, FDPS, FGFR4, FOXO3, FLT1, GALNT2, GCK, GCKR, GDF10, GGT1, GCLC, GPX3, HSPA1B, HSPA2, IFNA1, IFNA13, IL4,
IL5, IL15, INS, LAMP2, LGALS3BP, LRP1, LTBP1, MC4R, MEFV, NR3C2, MMP7, MMP8, MMP12, MMP13, MSRA, MT-CO1, MTR, MVK, NCAM1, NFKBIA, NHS, NOS1, NOTCH1, NOTCH3, NPC1,
SERPINB2, PDE4D, ENPP1, PRKAA2, PRKAB1, MAPK3, PTH, RELA, RFX1, S100A1, SAA1, SCN5A, CCL11, CXCL5, CX3CL1, SI, SLC5A1, SMARCA4, SOAT1, SYT1, THBS1, THBS2, TNNT1, UCN, UCP1,
VCAM1, VIM, TRPV1, TFEB, TFPI2, SOCS1, TNFRSF6B, MGAM, SELENBP1, SOCS3, SLC33A1, KLF4, NTN1, BCAR1, CLOCK, ABCG1, PCLAF, KLF2, CFDP1, ADAMTS13, TBC1D9, SIRT4, DDAH1, GCA, PLA2G2D,
GPR162, PDCD4, KLF15, NOX4, SAMD12, GP6, ISYNA1, IL23A, HDL3, CCHCR1, ARL15, BTNL2, SLC2A9, STARD7, MRTFA, TRIB3, HAMP, GAS5, NOD2, GMCL1, GMCL2, GORASP1, AIDA, AGXT2, UBE2Z,
SP6, ARID5B, BUD13, NEXN, CYP2R1, TMEM170A, SLCO6A1, KLF14, IL23R, DAB2IP, IL27, GSTK1, PEAR1, C1QL3, MIRLET7C, MIR130A, MIR143, MIR145, MIR221, MIR23A, MIR31, MIR361, MIR484, GGTLC5P, GGTLC3,
GGT2P, GGTLC4P, HLP, PGR-AS1, TP53COR1, H3P10, ABCA4, ACACB, ACADS, ACAT1, ACAT2, ACHE, ACP1, ACP5, ADAM8, ADAM10, ADAR, ADH1B, ADORA1, ADORA2A, ADORA2B, ADORA3, ADRA1D, ADRA2A, AP2A2,
JAG1, AGTR2, AKT2, ALOX15B, ALPL, AMH, APC, APEX1, APOD, AQP5, ARG1, ARG2, BMAL1, ARRB2, ATF4, ATP4B, B2M, BCL3, BMP4, BSG, KLF5, BTF3P11, TSPO, C3AR1, C5,
CACNA1C, S100G, CALCA, CALCR, CALM1, CALM2, CALM3, CAMP, CAPG, CASR, CAV1, RUNX3, SERPINH1, CD86, CD34, ENTPD1, CD44, CD69, CDH2, CDH13, CEBPA, CEL, CHIT1, CIRBP, CKMT2,
CLU, CCR7, ACKR2, COL3A1, COMP, CORT, CP, CPA3, CPS1, CR1, CRH, CRK, CSF1, CSF2, CSN2, CCN2, CTH, CTLA4, CTRB1, CYP2C18, CYP2E1, CYP27A1, DEFA1, DEFA3, DHCR7,
DIAPH1, DMD, RCAN1, EBF1, LPAR1, EDNRA, EEF2, EFNA5, EIF5A, ELANE, MARK2, ENDOG, ERBB3, ERCC1, ETS1, EXTL3, EZH2, F8, F11, F12, FBN2, FCGR1A, FCGR1BP, FCGR2B, FEN1,
FGF1, FGF4, FGFR1, FOXC1, FOXM1, FLOT2, FOLH1, FOS, MTOR, FUT3, GALNT3, GAPDH, GAS6, GCH1, GDF2, GFAP, GHSR, GLI3, GLO1, GLUL, GPLD1, UTS2R, GPER1, GRK4, GPT,
GRIK4, GSTA1, GSTP1, GZMB, HABP2, HBA2, HLA-DQB1, HLA-G, HMGB2, HES1, HSPA4, HSPA8, HSPG2, HTR2A, IRF8, IFNB1, IFNGR2, IFRD1, IGF2, IGFBP1, IGFBP3, IGFBP4, IGFBP7, IL6ST, IL7,
CXCR1, CXCR2, IL12B, IL15RA, TNFRSF9, ILK, IDO1, CXCL10, INSIG1, INSR, IRF3, IRF6, ITGA2, ITGAM, KCNMB1, KCNQ3, KRT1, KRT8, LAG3, RPSA, LBP, LMAN1, LUM, MAS1, MB,
CD46, MET, MFGE8, CXCL9, KMT2A, MMP14, MSX2, MT2A, MTAP, NUDT1, MTRR, MYB, MYBPC3, MYD88, NBL1, NUCLEOLIN, NDUFAB1, NGF, GNE, NNMT, NPR3, NT5E, NTRK2, NUCB2, OPA1,
OPRM1, OTC, OXCT1, P2RX3, P2RX4, P2RY11, PRDX1, PCSK1, CDK18, PDE3B, PDGFA, SLC26A4, PF4, PF4V1, PGF, SERPINA1, SERPINE2, SERPINB9, PIGR, PIK3C2A, PITX2, PKD1, PKP2, PLA2G5, PLAU,
FXYD1, PLN, POMC, POR, PPIC, PPID, PPM1B, SRGN, PRKCA, PRKCB, PRKCE, PRKCH, MAPK1, MAPK8, PRKY, PROC, PSMD4, PSMD9, PTAFR, PTGDS, PTPRA, RASGRF2, RELB, RENBP, RLN1,
RLN2, BRD2, RPA1, RPN1, RYR2, RYR3, S100A6, S100A8, S100B, SAA2, SCN9A, CCL17, CCL18, CCL19, CCL21, SELENOP, SFTPD, SLC6A4, SLC9A1, SLC12A3, SLN, SIGLEC1, SNRNP70, SOD1, SOD3,
SPARC, SPG7, SRC, TRIM21, ST2, STAT1, STK11, ABCC8, SUV39H1, SYK, ADAM17, TADA2A, TAGLN, TBX5, TCN2, TERC, TERF1, TFAP2B, TFR2, TGM2, THBS4, THPO, THRA, KLF10, TIMP1,
TIMP2, TIMP4, TLR3, TM7SF2, TNFAIP3, TRAF1, TRAF5, TRPC3, TRPS1, TTR, TNFRSF4, TYMS, TYRP1, UMOD, VCP, VDAC1, VEGFB, VLDLR, WNT3, WNT5A, CNBP, ZNF208, ZNF217, LRP8, BSND,
ST8SIA4, AIMP2, GHS, FGF23, MIA, USP9Y, SOAT2, MMP23B, CYP4F2, APOL1, PIAS1, MADD, IRS2, BECN1, GALNT4, TNFSF14, TNFSF13, TNFSF10, TNFRSF11A, CREG1, CCN4, NR1I2, ARHGEF7, SPHK1, AP1S2,
MBD2, LDB2, FCGR2C, IL33R, XPR1, IL32, ASIC3, CD163, GLP2R, TXNL1, SLC22A6, LONP1, RAB9A, SLC22A8, GRAP2, ENTREP1, ABCG2, GGPS1, HAND2, ADAMTS4, ADAMTS1, TBPL1, GMFG, CHD1L, KLK4,
PRORP, HDAC4, KEAP1, ELMO1, MFN2, MAFB, MVP, FGF19, ABCB6, IL18BP, EDIL3, PPIF, LRPPRC, LPCAT3, SORBS3, MPHOSPH6, MPZL2, GDF11, AKR1A1, SEMA3A, NOD1, TAB1, CAP1, ANP32B, MRPL28,
AHSA1, SLCO1B1, ERLIN1, POSTN, CXCR6, EBP, NES, ARPP21, CYSLTR1, CCR9, NMU, NPFFR2, SUB1, KCNQ1OT1, RIPK3, ESM1, BTN2A1, CAPN10, SLC2A6, PADI2, ATXN2L, CD93, ATF6, KDM1A, MON2,
MCF2L2, MPRIP, GPD1L, ABRAXAS2, ARC, PHLPP1, DICER1, ZFPM2, TPSD1, ARL2BP, PPP1R15A, IL17RA, HECTD1, POC1A, RNF19A, SOSTDC1, APPL1, POLDIP2, TES, SENP3, PTPN22, GREM1, FETUB, DKK3, DESI1,
NXT1, MYLIP, SENP1, EHD3, DUOX2, IL22, F11R, SOST, ASCC1, INSIG2, HSPA14, CPA4, CLEC1B, TLR7, TLR8, SIRT6, CES1P1, GHRL, RTEL1, ADA2, IL17D, BCO1, DUOX1, TREM1, PIMREG,
DDIT4, UGT1A6, EGLN1, CNNM2, TRPM7, MTARC2, TUG1, RMDN3, NADSYN1, RCBTB1, QRSL1, FBXW7, YOD1, CAMK2N1, PARL, ITLN1, KDM3A, SELENOS, ANGPTL8, MYDGF, PPAN, MAP3K7CL, MEPE, PRDM10, ACKR3,
KMT5AP1, PLAAT1, AICDA, AS3MT, NLN, KIDINS220, XPO5, SEMA6A, RNF213, BACH2, HPSE2, CPAT1, HEATR6, CRLF2, NFKBIZ, DCLRE1C, NDST4, CLEC7A, C12orf43, METRN, NOX5, SLC52A2, ADIPOR2, STN1, ZNF606,
CCDC92, ADAM33, COL18A1, SETD7, ST6GALNAC5, SESN2, CRISPLD1, ZNF484, ESYT3, KCTD10, FCAMR, MAP1LC3A, KIF2B, TRIM63, CNDP1, SNHG7, DOCK7, TSLP, MCFD2, MCU, TBL1Y, NLRP12, INTS4, MUC16, OPN4,
PRRT2, IL17F, C1QTNF1, C1QTNF3, TNFRSF13C, LRRC3B, CMTM5, EARS2, FUNDC1, SERPINA12, PWAR1, NRG4, IL34, PTPRVP, ERFE, SLC7A13, SPAAR, SLC35G1, C16orf82, ASXL1, JAZF1, SPESP1, IFNL3, LINC00841, NEAT1,
METRNL, TREML4, XKR6, SCAI, GPIHBP1, HCAR2, BRINP3, GOLGA6A, LCE1A, IRF2BP2, LINC01116, SUMO4, C1QTNF12, MIRLET7I, MIR107, MIR132, MIR15B, MIR18A, MIR183, MIR197, MIR19A, MIR19B1, MIR20A, MIR208A, MIR210,
MIR214, MIR22, MIR224, MIR24-1, MIR28, MIR30C1, MIR30C2, MIR30E, MIR32, MIR320A, MIR34A, MIR34B, MIR93, MDD1, EIF2AK4, PLIN5, MIR342, MIR367, MIR370, MIR378A, MIR381, MIR424, MIR429, MIR497, MIR503,
PPAN-P2RY11, MIR574, MIR939, MIR365B, KLLN, MIR711, HOTTIP, MIR4271, MICOS10-NBL1, MIR4513, HIF1A-AS2, COX10-DT, IFNG-AS1, EMSLR, LOC102724560, APOA1-AS, SKAP1-AS2, RN7SL263P, LINC02605, H3P9, H3P40

Disease: Coronary Arteriosclerosis
UMLS: C0010054
